Organism: Homo sapiens
Source: Gene Ontology annotations
Aspect: biological process
Evidence codes: IEA electronic annotation; ISS sequence or structural similarity

Genes annotated directly (1):
- PLEK (pleckstrin): involved in, ISS; IEA

GO term: protein secretion by platelet
The regulated release of proteins by a platelet or group of platelets.
Identifier: GO:0070560
Parent terms: is a protein secretion; is a establishment of localization in cell; is a exocytic process; part of platelet degranulation
